# hepatic steatosis

Organism: Homo sapiens
Source: Harmonizome dataset GWASdb SNP-Phenotype Associations
Set type: phenotype
Association: gene-phenotype associations by manual GWAS curation
Measurement: genetic association by data aggregation from genome-wide association and other genetic association studies

The presence of steatosis in the liver. (Human Phenotype Ontology, HP_0001397)

Genes (181):
PNPLA3, LOC157273, SAMM50, PARVB, NCAN, COL13A1, TP63, FDFT1, CRACR2A, EHBP1L1, TLCD4-RWDD3, SLC38A8, FARP1, LOC643339, LCP1, SLC9A9, ST8SIA1, YIPF1, MSRA, DCLK1, MACROD2, CACNA2D1, SEL1L3, SLC46A3, ARL15,
RBMS3, KCNJ4, SHROOM3, GALNTL6, SLC14A2, CAND1, ZSCAN16, SCN5A, SYN3, PRKN, SASH1, ATXN10, MIER2, SLC44A4, USP13, JARID2, LAMC1, PRG2, CCDC28A, RCSD1, SHISA6, RHOBTB1, LOC729950, HCG18, EHMT2,
TMEM132D, FFAR4, ASZ1, DLGAP1, ANKRD40CL, KAZN, SDK1, RYR2, CRYL1, PLCB1, ZNF212, SYVN1, SLC45A1, CGNL1, POLR2B, CCR6, SCAPER, LOC100132891, PDE4D, ZNF282, LINC00511, MTHFD1L, SEMA5A, CELF2, DSCAM,
C4orf50, NTM, TRIOBP, GPM6A, USP48, PDGFC, CNGB1, EGFR, ROBO1, ELOVL6, ARHGAP42, COL19A1, TCTN2, DRC1, UST, WHR1, RAB31, KLRC1, NUSAP1, ESR1, CHST11, IGF1R, PRKCB, NCLN, PALLD,
CER1, LRP1B, DIAPH3, FLRT3, DZANK1, MCF2L, RBFOX3, ADAMTSL4, BANF2, PIEZO2, PFKFB3, ROR2, SLC7A8, SH2D3C, TTPAL, SKIC2, SBF2, NELL1, EFNA1, FAN1, CD48, EPHA5, RPS6KA2, ARID5B, TJP2,
LAMC2, MAP3K7, MYO5C, C7orf33, TIAM1, FLJ45831, TMEM132B, ANKS1B, GALNT14, BCAT1, GALNT13, LOC100506207, LINC00536, MKLN1, ELAVL2, CFTR, KCNQ1, ACER2, ANK2, MIR31HG, COL4A1, PIK3R5, LRRC2, FRMD6, PRKDC,
ZSCAN23, ENPEP, THTPA, HOPX, KCNJ6, INPP4B, NALCN, FUT8, TPRG1, SEMA5B, TLCD4, NRG1, MYOM3, COL4A3, NCAM1, EYS, IQGAP1, TMEM163, SLC15A2, CDH4, TECRL, TASOR, ADH7, PLD5, GCKR,
CC2D2A, ATXN7L1, ZHX2, PTPRG, RPS6KA1, RYR3

Link: http://jjwanglab.org/gwasdb/gwasdb2/gwasdb2/go_trait/HP:0001397
